NCIH2405 LUNG
Homo sapiens, Enrichr library Cancer Cell Line Encyclopedia

Set type: genes highly expressed in a cancer cell line relative to other lines
Resource: https://portals.broadinstitute.org/ccle/home

Genes (67):
ATG16L1, BEGAIN, BMERB1, BOC, CALCR, CALHM3, CCK, CDHR2, CH25H, CHRNA9, CLRN3, CMKLR1, CNIH3, COL13A1, CXCL5, CXCL6, CYP3A5, DIRAS3, EDAR, FRMD8, GRIN2A, GTF2H5, HCN1, HYAL4, IGFBP1,
ITGA10, KCNH2, KIAA1755, KLHL4, LAT, LHX1, LINC01465, LOC100505668, LOC100505820, LOC100506312, LOC285419, MMP7, NGEF, NMUR2, NTSR1, PF4V1, PLA2R1, RELN, RSPH14, RSPO2, SCG2, SCNN1B, SCNN1G, SEC16B, SLC15A1,
SLC2A2, SLC5A3, SMG1, STRA6, SUSD2, THBD, THSD7A, THUMPD1, TIMP4, TMC7, UBFD1, UPK3B, VCAM1, VIPR1, VWA1, WSCD2, ZFP57
